KEGG_MEDICUS_VARIANT_MUTATION_CAUSED_ABERRANT_TUBA4A_TO_RETROGRADE_AXONAL_TRANSPORT
Homo sapiens, MSigDB 2026.2.Hs, KEGG MEDICUS pathways

Pathway Definition from KEGG: (DCTN+DNAH+DNAI+DNALI1+DNAL) // TUBA4A*. Mutation-caused aberrant TUBA4A to retrograde axonal transport. Pathway ID: N01159. Pathway type: Variant. Pathway class: nt06464 Amyotrophic lateral sclerosis.

Exact source: N01159

Members (27):
ACTR10, ACTR1A, ACTR1B, DCTN1, DCTN2, DCTN3, DCTN4, DCTN5, DCTN6, DNAH1, DNAH10, DNAH11, DNAH12, DNAH17, DNAH2, DNAH3, DNAH5, DNAH6, DNAH7, DNAH8, DNAH9, DNAI1, DNAI2, DNAL1, DNAL4,
DNALI1, TUBA4A
